acyl-CoA biosynthetic process
Homo sapiens, Harmonizome dataset GO Biological Process Annotations 2023

The chemical reactions and pathways resulting in the formation of acyl-CoA, any derivative of coenzyme A in which the sulfhydryl group is in thiolester linkage with an acyl group. (Gene Ontology, GO_0071616)

Link: http://amigo.geneontology.org/amigo/term/GO_0071616
Set type: biological process
Association: gene-biological process associations from curated gene annotations
Measurement: association by literature curation

Genes (14):
- PPCS (phosphopantothenoylcysteine synthetase)
- MLYCD (malonyl-CoA decarboxylase)
- GCDH (glutaryl-CoA dehydrogenase)
- ACACA (acetyl-CoA carboxylase alpha)
- PPT1 (palmitoyl-protein thioesterase 1)
- ACSS1 (acyl-CoA synthetase short chain family member 1)
- SLC25A1 (solute carrier family 25 member 1)
- ACSS2 (acyl-CoA synthetase short chain family member 2)
- ACLY (ATP citrate lyase)
- SLC27A2 (solute carrier family 27 member 2)
- HTD2 (hydroxyacyl-thioester dehydratase type 2)
- DIP2A (DIP2 acetate--CoA ligase A)
- PPT2 (palmitoyl-protein thioesterase 2)
- ACAT1 (acetyl-CoA acetyltransferase 1)
